PMC9302771-fphar-13-912392.nxml--PGR PGR
Homo sapiens, Enrichr library Rummagene transcription factors

Study: PMC9302771
Set type: gene sets mined from supplementary tables of open-access papers
Resource: https://rummagene.com/

Genes (33):
- ADH1A (alcohol dehydrogenase 1A (class I), alpha polypeptide)
- ADH1B (alcohol dehydrogenase 1B (class I), beta polypeptide)
- ADH1C (alcohol dehydrogenase 1C (class I), gamma polypeptide)
- AR (androgen receptor)
- CASP9 (caspase 9)
- CCNB1 (cyclin B1)
- CDKN1A (cyclin dependent kinase inhibitor 1A)
- CHEK1 (checkpoint kinase 1)
- COL1A1 (collagen type I alpha 1 chain)
- EGF (epidermal growth factor)
- EIF6 (eukaryotic translation initiation factor 6)
- ESR2 (estrogen receptor 2)
- FOS (Fos proto-oncogene, AP-1 transcription factor subunit)
- IL10 (interleukin 10)
- LYZ (lysozyme)
- MAPK1 (mitogen-activated protein kinase 1)
- MMP2 (matrix metallopeptidase 2)
- MMP9 (matrix metallopeptidase 9)
- NCOA1 (nuclear receptor coactivator 1)
- NCOA2 (nuclear receptor coactivator 2)
- NOS2 (nitric oxide synthase 2)
- NR3C2 (nuclear receptor subfamily 3 group C member 2)
- PLAT (plasminogen activator, tissue type)
- PLAU (plasminogen activator, urokinase)
- PRSS1 (serine protease 1)
- PRSS2 (serine protease 2)
- PRSS3 (serine protease 3)
- PRSS3P2 (PRSS3 pseudogene 2)
- PTGS1 (prostaglandin-endoperoxide synthase 1)
- PTGS2 (prostaglandin-endoperoxide synthase 2)
- SCN5A (sodium voltage-gated channel alpha subunit 5)
- SERPINE1 (serpin family E member 1)
- THBD (thrombomodulin)
